Organism: Homo sapiens
Source: Enrichr library Virus-Host PPI P-HIPSTer 2020
Set type: human proteins that interact, or are predicted to interact, with a virus or viral protein
Resource: http://phipster.org/

Genes (48):
- APP (amyloid beta precursor protein)
- ARHGEF11 (Rho guanine nucleotide exchange factor 11)
- ARHGEF4 (Rho guanine nucleotide exchange factor 4)
- ATM (ATM serine/threonine kinase)
- BAG3 (BAG cochaperone 3)
- BRD4 (bromodomain containing 4)
- CD8A (CD8 subunit alpha)
- CDK2 (cyclin dependent kinase 2)
- CSNK2A1 (casein kinase 2 alpha 1)
- DIAPH1 (diaphanous related formin 1)
- EGFR (epidermal growth factor receptor)
- ELAVL1 (ELAV like RNA binding protein 1)
- ENAH (ENAH actin regulator)
- ESR1 (estrogen receptor 1)
- EVL (Enah/Vasp-like)
- EZR (ezrin)
- FASLG (Fas ligand)
- FMNL1 (formin like 1)
- FN1 (fibronectin 1)
- GRB2 (growth factor receptor bound protein 2)
- GSK3B (glycogen synthase kinase 3 beta)
- HNRNPA0 (heterogeneous nuclear ribonucleoprotein A0)
- HNRNPA3 (heterogeneous nuclear ribonucleoprotein A3)
- HSP90AA1 (heat shock protein 90 alpha family class A member 1)
- LRRK2 (leucine rich repeat kinase 2)
- PFAS (phosphoribosylformylglycinamidine synthase)
- RPL24 (ribosomal protein L24)
- SFN (stratifin)
- SP1 (Sp1 transcription factor)
- SRC (SRC proto-oncogene, non-receptor tyrosine kinase)
- SRPK2 (SRSF protein kinase 2)
- STAT1 (signal transducer and activator of transcription 1)
- STAT3 (signal transducer and activator of transcription 3)
- SUMO2 (small ubiquitin like modifier 2)
- TP53 (tumor protein p53)
- TRAF6 (TNF receptor associated factor 6)
- TRIM28 (tripartite motif containing 28)
- VARS1 (valyl-tRNA synthetase 1)
- VCAM1 (vascular cell adhesion molecule 1)
- WASF1 (WASP family member 1)
- YLPM1 (YLP motif containing 1)
- YWHAB (tyrosine 3-monooxygenase/tryptophan 5-monooxygenase activation protein beta)
- YWHAE (tyrosine 3-monooxygenase/tryptophan 5-monooxygenase activation protein epsilon)
- YWHAG (tyrosine 3-monooxygenase/tryptophan 5-monooxygenase activation protein gamma)
- YWHAH (tyrosine 3-monooxygenase/tryptophan 5-monooxygenase activation protein eta)
- YWHAQ (tyrosine 3-monooxygenase/tryptophan 5-monooxygenase activation protein theta)
- YWHAZ (tyrosine 3-monooxygenase/tryptophan 5-monooxygenase activation protein zeta)
- YY1 (YY1 transcription factor)

Gene list: Mupapillomavirus 1 regulatory protein E2
